# dynein axonemal particle (GO:0120293)

Organism: Homo sapiens
Source: miEAA, GO Annotations indirect mature

microRNAs (262):
hsa-miR-1302, hsa-miR-3155a, hsa-miR-1233-5p, hsa-miR-512-3p, hsa-miR-4640-3p, hsa-miR-2052, hsa-let-7b-5p, hsa-miR-302c-3p, hsa-miR-324-3p, hsa-miR-6813-5p, hsa-miR-6827-5p, hsa-miR-372-3p, hsa-miR-302a-3p, hsa-miR-34c-5p, hsa-miR-296-3p, hsa-miR-6843-3p, hsa-miR-1976, hsa-miR-4802-3p, hsa-miR-548am-3p, hsa-miR-3191-3p, hsa-miR-562, hsa-miR-2392, hsa-miR-485-5p, hsa-miR-5011-5p, hsa-miR-6090,
hsa-miR-4700-3p, hsa-miR-92b-3p, hsa-miR-30a-5p, hsa-miR-1909-3p, hsa-miR-433-5p, hsa-miR-3646, hsa-miR-197-3p, hsa-miR-3155b, hsa-miR-3675-5p, hsa-miR-6743-5p, hsa-miR-20a-5p, hsa-miR-320a-3p, hsa-miR-484, hsa-miR-6077, hsa-miR-5089-5p, hsa-miR-501-5p, hsa-miR-1229-3p, hsa-miR-615-3p, hsa-miR-5697, hsa-miR-2115-5p, hsa-miR-4645-5p, hsa-miR-6794-5p, hsa-miR-186-5p, hsa-miR-642b-3p, hsa-miR-3919,
hsa-miR-619-5p, hsa-miR-6832-5p, hsa-miR-8070, hsa-miR-6858-3p, hsa-miR-1281, hsa-miR-302b-3p, hsa-miR-575, hsa-miR-939-5p, hsa-miR-1193, hsa-miR-6857-3p, hsa-miR-4638-5p, hsa-miR-6511a-3p, hsa-miR-6814-5p, hsa-miR-1207-5p, hsa-miR-106b-5p, hsa-miR-218-5p, hsa-miR-548au-3p, hsa-miR-520h, hsa-miR-4300, hsa-miR-1250-3p, hsa-miR-6727-3p, hsa-miR-6870-5p, hsa-miR-6741-3p, hsa-miR-449b-5p, hsa-let-7a-3p,
hsa-miR-4768-3p, hsa-miR-6798-3p, hsa-miR-920, hsa-miR-1238-5p, hsa-miR-4660, hsa-miR-520e-3p, hsa-miR-4731-5p, hsa-miR-6742-3p, hsa-miR-106a-5p, hsa-miR-3166, hsa-miR-769-5p, hsa-miR-486-3p, hsa-miR-634, hsa-miR-17-5p, hsa-miR-548j-3p, hsa-miR-6849-3p, hsa-miR-4433b-3p, hsa-miR-4641, hsa-miR-4740-5p, hsa-miR-1277-5p, hsa-miR-6758-5p, hsa-miR-3151-3p, hsa-miR-6789-5p, hsa-miR-520b-3p, hsa-miR-155-5p,
hsa-miR-1247-3p, hsa-miR-98-3p, hsa-miR-532-3p, hsa-miR-6798-5p, hsa-miR-302d-3p, hsa-miR-20b-5p, hsa-miR-185-3p, hsa-miR-181d-5p, hsa-miR-4284, hsa-miR-1-3p, hsa-miR-190a-3p, hsa-miR-516b-3p, hsa-miR-449a, hsa-miR-626, hsa-miR-2116-3p, hsa-miR-3153, hsa-miR-519d-3p, hsa-miR-129-5p, hsa-miR-3944-5p, hsa-miR-4715-3p, hsa-miR-6721-5p, hsa-miR-1185-2-3p, hsa-miR-378a-5p, hsa-miR-4673, hsa-miR-4465,
hsa-miR-214-3p, hsa-miR-520g-3p, hsa-miR-4652-5p, hsa-miR-15b-5p, hsa-miR-1343-5p, hsa-miR-520a-3p, hsa-miR-4676-5p, hsa-miR-6893-3p, hsa-miR-4489, hsa-miR-4713-5p, hsa-miR-6747-3p, hsa-miR-610, hsa-miR-665, hsa-miR-6807-5p, hsa-miR-1307-3p, hsa-miR-939-3p, hsa-miR-1226-3p, hsa-miR-6504-3p, hsa-miR-26b-5p, hsa-miR-26a-5p, hsa-miR-4762-3p, hsa-miR-4311, hsa-miR-548ap-3p, hsa-miR-6716-5p, hsa-miR-539-5p,
hsa-miR-6739-5p, hsa-miR-6085, hsa-miR-1185-1-3p, hsa-miR-5698, hsa-miR-150-5p, hsa-miR-4283, hsa-miR-548ae-3p, hsa-miR-4772-3p, hsa-miR-193a-3p, hsa-miR-6852-5p, hsa-miR-1180-3p, hsa-miR-34a-5p, hsa-miR-5047, hsa-miR-4643, hsa-miR-6873-5p, hsa-miR-373-3p, hsa-miR-498-5p, hsa-miR-8055, hsa-miR-6876-3p, hsa-miR-370-3p, hsa-miR-510-3p, hsa-miR-642a-3p, hsa-miR-1237-3p, hsa-miR-6783-5p, hsa-miR-3117-5p,
hsa-miR-4801, hsa-miR-548aa, hsa-miR-4716-3p, hsa-miR-335-5p, hsa-miR-6783-3p, hsa-miR-183-5p, hsa-miR-203a-3p, hsa-miR-5589-5p, hsa-let-7f-2-3p, hsa-miR-5003-5p, hsa-miR-3169, hsa-miR-6778-5p, hsa-miR-376a-3p, hsa-let-7f-1-3p, hsa-miR-3192-3p, hsa-miR-92a-3p, hsa-miR-7111-5p, hsa-miR-5582-3p, hsa-miR-193b-3p, hsa-miR-6856-5p, hsa-miR-93-3p, hsa-miR-153-5p, hsa-miR-4328, hsa-miR-6778-3p, hsa-miR-4493,
hsa-miR-548aq-3p, hsa-miR-6511b-3p, hsa-miR-548ah-3p, hsa-miR-455-3p, hsa-miR-1264, hsa-miR-548t-3p, hsa-miR-7162-5p, hsa-miR-31-5p, hsa-miR-877-3p, hsa-miR-6726-5p, hsa-miR-1343-3p, hsa-miR-6510-5p, hsa-miR-149-5p, hsa-miR-4722-3p, hsa-miR-6722-3p, hsa-miR-761, hsa-miR-1301-3p, hsa-miR-302e, hsa-miR-4298, hsa-miR-5591-5p, hsa-miR-3144-5p, hsa-miR-1304-3p, hsa-miR-505-5p, hsa-miR-1250-5p, hsa-miR-186-3p,
hsa-miR-4662a-5p, hsa-miR-93-5p, hsa-miR-4688, hsa-miR-4530, hsa-miR-17-3p, hsa-miR-6890-3p, hsa-miR-4753-5p, hsa-miR-4789-5p, hsa-miR-6810-5p, hsa-miR-6506-5p, hsa-let-7b-3p, hsa-miR-548aj-3p, hsa-miR-122-3p, hsa-miR-640, hsa-miR-6759-3p, hsa-miR-4433a-3p, hsa-miR-7151-3p, hsa-miR-526b-3p, hsa-miR-4485-5p, hsa-miR-4731-3p, hsa-miR-6884-5p, hsa-miR-6499-3p, hsa-miR-520c-3p, hsa-miR-6848-3p, hsa-miR-520d-3p,
hsa-miR-16-5p, hsa-miR-548x-3p, hsa-miR-4648, hsa-miR-1297, hsa-miR-4723-5p, hsa-miR-194-3p, hsa-miR-3619-5p, hsa-miR-4763-3p, hsa-miR-516a-3p, hsa-miR-4679, hsa-miR-7-5p, hsa-miR-6733-5p
